Organism: Danio rerio
Source: Gene Ontology annotations
Aspect: biological process
Evidence codes: IEA electronic annotation

Genes annotated directly (2):
- slc29a3 (solute carrier family 29 member 3): involved in, IEA
- slc29a4b (asolute carrier family 29 member 4b): involved in, IEA

Further genes annotated to more specific terms (5):
- slc25a26 (solute carrier family 25 member 26)
- slc29a1b (solute carrier family 29 member 1b)
- slc29a2 (solute carrier family 29 member 2)
- slc29a4a (solute carrier family 29 member 4a)
- slc28a1 (solute carrier family 28 member 1)

GO term: nucleoside transport
The directed movement of a nucleoside, a nucleobase linked to either beta-D-ribofuranose (ribonucleoside) or 2-deoxy-beta-D-ribofuranose, (a deoxyribonucleotide), into, out of or within a cell, or between cells, by means of some agent such as a transporter or pore.
Identifier: GO:0015858
Parent terms: is a nucleobase-containing compound transport; is a carbohydrate derivative transport
Child terms with annotated genes: pyrimidine nucleoside transport (2); adenosine transport (1); nucleoside transmembrane transport (7)
